# regulation of Wnt signaling pathway (GO:0030111)

Organism: Danio rerio
Source: FishEnrichr library GO Biological Process 2018
Set type: genes annotated to a Gene Ontology biological process

Genes (51):
- wif1 (wnt inhibitory factor 1)
- cby1 (chibby 1, beta catenin antagonist)
- notum2 (notum pectinacetylesterase 2)
- nlk2 (nemo-like kinase, type 2)
- foxo3b (forkhead box O3b)
- dkk1b (dickkopf WNT signaling pathway inhibitor 1b)
- nkd2b (NKD inhibitor of WNT signaling pathway 2b)
- nphp4 (nephronophthisis 4)
- tmem237a (transmembrane protein 237a)
- mylipb (myosin regulatory light chain interacting protein b)
- tmem237b (transmembrane protein 237b)
- notum1b (notum, palmitoleoyl-protein carboxylesterase b)
- lbx1b (ladybird homeobox 1b)
- id4 (inhibitor of DNA binding 4)
- fgf3 (fibroblast growth factor 3)
- trabd2b (TraB domain containing 2B)
- dact1 (dishevelled binding antagonist of beta catenin 1)
- rspo1 (R-spondin 1)
- reck (reversion-inducing-cysteine-rich protein with kazal motifs)
- znf703 (zinc finger protein 703)
- jupa (junction plakoglobin a)
- zranb1b (zinc finger, RAN-binding domain containing 1b)
- grk5 (G protein-coupled receptor kinase 5)
- nxn (nucleoredoxin)
- caprin2 (caprin family member 2)
- hs2st1a (heparan sulfate 2-O-sulfotransferase 1a)
- mylipa (myosin regulatory light chain interacting protein a)
- psen1 (presenilin 1)
- prr7 (proline rich 7 (synaptic))
- tsc2 (TSC complex subunit 2)
- sfrp5 (secreted frizzled-related protein 5)
- dact2 (dishevelled binding antagonist of beta catenin 2)
- tollip (toll interacting protein)
- amer2 (APC membrane recruitment protein 2)
- nkd2a (NKD inhibitor of WNT signaling pathway 2a)
- nlk1 (nemo-like kinase, type 1)
- wnt2bb (wingless-type MMTV integration site family, member 2Bb)
- lypd6 (LY6/PLAUR domain containing 6)
- rnf14 (ring finger protein 14)
- rack1 (receptor for activated C kinase 1)
- axin1 (axin 1)
- notum1a (notum, palmitoleoyl-protein carboxylesterase a)
- trabd2a (TraB domain containing 2A)
- ccn6 (cellular communication network factor 6)
- frmd8 (FERM domain containing 8)
- sfrp1a (secreted frizzled-related protein 1a)
- amer1 (APC membrane recruitment protein 1)
- wnt8a (wingless-type MMTV integration site family, member 8a)
- fgf8a (fibroblast growth factor 8a)
- ankrd6b (ankyrin repeat domain 6b)
- zranb1a (zinc finger, RAN-binding domain containing 1a)
